Set: BL1733 (SPEN)
Species: Homo sapiens
Database: Harmonizome dataset NURSA Protein Complexes
Set type: protein complex
Association: protein-protein complex associations by identification of protein in complex recovered using IP-MS
Measurement: protein complex by immuno-precipitation followed by mass spectrometry

Genes (130):
ACAD11, ACTG1, ACTG2, ACTL6A, ANLN, AREL1, ARHGEF12, ATXN2L, BCORL1, CACNA1C, CCAR1, CCT2, CD1E, COBLL1, CUL2, DCD, DDX17, DDX39A, DDX3Y, DDX46, DDX47, DDX5, DDX52, DNM2, DNM3,
EEF1A1, EEF1A2, EFTUD2, EIF4A3, ELOA, FDXR, FNBP4, FUBP1, GTF2I, GTF2IRD2B, HAGHL, HCFC1, HDLBP, HNRNPK, HSP90AA1, HSP90AB1, HSPA1B, HSPA1L, HSPA2, HSPA5, HSPA6, HSPA8, IGFBP3, IQGAP1, KIF23,
KIFC1, KLHL7, LMNA, LOC100130283, LSM12, MAD1L1, MAP1S, MATR3, MCMDC2, MRPL22, MSH6, MUTYH, MYO1E, NAT10, NHP2, NOLC1, NOP56, PARP1, PBRM1, PC, PCBP1, PCBP2, PCMTD1, PDCD10, PHF8,
PIAS1, PNN, POLDIP3, POLR1A, POLR1B, POLR1C, POLR1E, POLR1G, PRPF19, PTBP1, PUF60, RACGAP1, RAVER1, RBBP7, RBM15, RBM25, RBM39, RBP7, RFC2, RFC3, RFC4, RGPD8, RPRD2, RUVBL2, SMARCA4,
SMARCC2, SMC3, SMC4, SPTBN1, SYMPK, TARDBP, TBL3, TBX22, TCOF1, TDRD6, TENM2, TOP1, TOP2A, TOP2B, TPX2, TRIM28, TRIP13, TUBA1C, TUBA3E, TUBA4A, TUBB, TUBB2A, TUBB4B, TUBB6, TUBB7P,
UBA52, WDR3, WRNIP1, XRCC6, ZBTB14
